Paenarthrobacter nicotinovorans: curated Gene Ontology annotations
Source: UniProt-GOA
Evidence codes: EXP inferred from experiment; IDA direct assay; IMP mutant phenotype; TAS traceable author statement

(R)-6-hydroxynicotine oxidase activity (molecular function, GO:0018530)
- 6-hdno ((R)-6-hydroxynicotine oxidase): enables, EXP PMID:31046245; enables, EXP PMID:4628374; enables, EXP PMID:2680607

(S)-6-hydroxynicotine oxidase activity (molecular function, GO:0018531)
- 6-hlno ((S)-6-hydroxynicotine oxidase): enables, EXP PMID:5646150; enables, EXP PMID:4965794; enables, EXP PMID:28080034

2,6-dihydroxypyridine 3-monooxygenase activity (molecular function, GO:0018663)
- dhpH (2,6-dihydroxypyridine 3-monooxygenase): enables, IDA PMID:11514508

D-xylose 1-dehydrogenase (NADP+) activity (molecular function, GO:0047837)
- xdh (D-xylose dehydrogenase): enables, IDA PMID:23063486

DNA binding (molecular function, GO:0003677)
- pmfR (Transcriptional activator PmfR): enables, IDA PMID:15838033

DNA-binding transcription factor activity (molecular function, GO:0003700)
- pmfR: enables, IMP PMID:15838033
- gntR (Probable D-xylose utilization operon transcriptional repressor): enables, TAS PMID:23063486

NAD binding (molecular function, GO:0051287)
- aldh (Aldehyde dehydrogenase): enables, IDA PMID:23063486
- xdh: enables, IDA PMID:23063486

NADP binding (molecular function, GO:0050661)
- aldh: enables, IDA PMID:23063486
- xdh: enables, IDA PMID:23063486

aldehyde dehydrogenase [NAD(P)+] activity (molecular function, GO:0004030)
- aldh: enables, IDA PMID:23063486

flavin adenine dinucleotide binding (molecular function, GO:0050660)
- dhpH: enables, IDA PMID:11514508

nicotine dehydrogenase activity (molecular function, GO:0018535)
- ndhS (Nicotine 6-hydroxylase small subunit): enables, EXP PMID:5849820; enables, EXP PMID:7815950
- ndhL (Nicotine 6-hydroxylase large subunit): enables, EXP PMID:5849820; enables, EXP PMID:7815950
- ndhM (Nicotine 6-hydroxylase medium subunit): enables, EXP PMID:7815950; enables, EXP PMID:5849820

protein homodimerization activity (molecular function, GO:0042803)
- dhpH: enables, IDA PMID:11514508

succinate-semialdehyde dehydrogenase [NAD(P)+] activity (molecular function, GO:0009013)
- aldh: NOT enables, IDA PMID:23063486

zinc ion binding (molecular function, GO:0008270)
- xdh: enables, IDA PMID:23063486

D-xylose catabolic process (biological process, GO:0042843)
- aldh: involved in, TAS PMID:23063486
- xdh: involved in, IDA PMID:23063486

nicotine catabolic process (biological process, GO:0019608)
- dhpH: involved in, IDA PMID:11514508

positive regulation of DNA-templated transcription (biological process, GO:0045893)
- pmfR: involved in, IMP PMID:15838033

protein homotetramerization (biological process, GO:0051289)
- xdh: involved in, IDA PMID:23063486

regulation of D-xylose catabolic process (biological process, GO:0043469)
- gntR: involved in, TAS PMID:23063486

regulation of DNA-templated transcription (biological process, GO:0006355)
- gntR: involved in, TAS PMID:23063486

cytoplasm (cellular component, GO:0005737)
- ndhS: located in, EXP PMID:7815950
- ndhL: located in, EXP PMID:7815950
- 6-hlno: located in, EXP PMID:4019415
- ndhM: located in, EXP PMID:7815950
- 6-hdno: located in, EXP PMID:4019415
